Organism: Mus musculus
Source: TransmiR v3, ChIP-seq

Level 1: binding at a predicted promoter (4):
- mmu-let-7g
- mmu-mir-101c
- mmu-mir-12191
- mmu-mir-6339

Level 2: binding at a promoter supported by high-throughput data (6):
mmu-mir-7008, mmu-mir-677, mmu-mir-6418, mmu-mir-6930, mmu-mir-186, mmu-mir-6900

Transcription factor: Nr5a1 (nuclear receptor subfamily 5, group A, member 1)
